# Dyssegmental dysplasia Silverman-Handmaker type

Organism: Homo sapiens
Source: Enrichr library Rare Diseases AutoRIF ARCHS4 Predictions
Set type: genes associated with a disease
Resource: https://amp.pharm.mssm.edu/geneshot/

Genes (200):
SCARA3, GASK1B, SCARF2, FBLN1, HTRA1, PLXNB2, CDC42EP1, MXRA8, FLNA, ADAMTS2, CLEC3B, MMP14, GSN, SERPINH1, PRKACA, SH3PXD2A, SEC61A1, FN1, HDAC7, SLC39A7, LRP10, KIRREL1, LTBP2, ENG, TSPAN9,
LAMC1, TNS1, VWF, RAB11FIP5, CHPF, LAMA4, SDF4, TGFBR2, C1R, INF2, LOXL2, MAP3K6, NID2, EHD2, PDGFRB, SLC12A4, SSC5D, NID1, IGFBP7, AKT1, CYTH3, RPS6KA2, TNS2, ISLR, FBLN5,
ZNF469, JCAD, TAGLN, KANK2, COL12A1, LRP1, TAOK2, CYB5R3, MYO1C, H6PD, PALM2AKAP2, COL1A1, SYDE1, MMP2, EVC, ZBTB47, PDLIM7, SLIT3, HTRA3, MYH9, SMTN, EMILIN1, HSPB6, CDC42BPB, NFIC,
NUCB1, SELENON, LIMS2, CENPB, IGFBP4, LAMB2, COL4A2, SKI, FBLN2, DOCK6, COL6A2, ABL1, ADCY6, NBL1, NTN4, MEGF6, TPM4, LOXL1, BCAR1, CDH11, C1QTNF1, COL18A1, CYBRD1, SYNPO, SOD3,
SORBS3, PXDC1, LAMA2, FSTL1, ACTN1, PRELP, COL6A3, RHBDF1, CD81, MARVELD1, MRC2, DDR2, BMP1, EFEMP2, LTBP1, ADAM33, LAMB1, PXDN, SNX33, IGFBP6, ATP2B4, MCAM, CREB3L1, MAP4, TIMP2,
PODN, COL15A1, LRRC32, C1S, LTBP3, HDLBP, GAS6, ANXA6, TRIM8, NFATC4, MYL9, COL3A1, COL5A1, NCOR2, TRAM2, MXRA5, CRTAP, CHPF2, CKAP4, ADAMTS7, ATP2A2, PCOLCE, TWIST2, VASN, ZCCHC24,
SPARC, CNOT12, COPZ2, GPC1, EXT1, TLN1, KIF1C, RRAS, NFIX, EFEMP1, BGN, ARHGEF17, PLXND1, PPP1R12C, FKBP10, HEG1, CCDC80, MRGPRF, RECK, PLAC9, CD248, PCDHGA12, PHLDB1, PRRX1, CAVIN1,
ZC3H7B, ECE1, ADGRA2, THBS2, QSOX1, AEBP1, EPAS1, RRBP1, COL16A1, FBN1, ANGPTL2, CD151, NDST1, CRIM1, TNXB, MFGE8, INPPL1, DAPK3, MFAP4, LZTS2, NFE2L1, LTBP4, PARVA, RCN3, COL6A1
